protein localization to ciliary transition zone (GO:1904491)
Caenorhabditis elegans, WormEnrichr library Coexpression Predicted GO Biological Process 2018

Set type: genes predicted for the term from their co-expression with genes already linked to it

Genes (200):
hch-1 hlh-8 nipi-4 dyf-19 ceh-22 mig-17 W09D10.5 ces-1 mab-21 exc-5 ZK792.7 F41E7.2 daf-19 che-13 gcy-36 srh-219 B0205.4 abch-1 syg-2 dyf-1 unc-86 B0198.3 osm-6 ptb-1 lpr-6
unc-6 sym-2 T06C12.12 pfut-1 osm-5 cdh-3 ift-139 Y57G11C.22 R07B7.9 exc-7 uig-1 unc-3 F57B9.1 atf-2 lad-2 unc-69 mig-1 T22F3.12 che-3 aptf-1 ift-74 ccep-290 ric-19 marc-4 unc-14
C56G2.4 jkk-1 col-121 nhr-23 mks-5 inpp-1 ast-1 W03G11.3 mks-3 hlh-13 cav-2 Y105E8B.9 Y71F9AR.2 dyf-6 acr-14 lpr-4 lin-44 tba-6 slc-17.1 lgc-25 nmgp-1 hlh-6 Y38C1AB.1 glr-8 unc-42
lgc-28 aat-3 mcp-1 syd-1 dct-14 daf-10 nhx-1 osm-12 fax-1 ceh-31 bbs-1 unc-115 mps-2 fmi-1 xbx-1 dhhc-11 srh-127 mapk-15 twk-35 his-41 mls-1 mab-9 mksr-1 tmem-231 ceh-48
lgc-20 F14B4.1 che-2 acy-1 egl-38 bbs-2 gcy-33 unc-30 hlh-15 bro-1 calf-1 unc-53 vab-3 F48F7.3 lim-7 mks-1 ttx-1 hlh-34 egl-46 dyf-18 bus-18 nab-1 sup-9 tbx-2 ric-3
ikb-1 frm-2 dep-1 dhs-21 ldb-1 clhm-1 nphp-1 pha-2 sgn-1 F49E12.10 twf-2 ifta-2 ceh-6 syg-1 col-76 mks-6 lpr-1 vps-25 lgc-4 galt-1 cky-1 ceh-34 kap-1 sfrp-1 twk-31
bbs-8 strm-1 dma-1 egl-1 tnt-3 F47G4.4 unc-98 nsy-4 che-11 ift-20 rabr-1 erd-2.1 T09F5.1 abcx-1 lim-4 twk-11 aqp-4 lgc-27 K07C11.10 ceh-28 col-105 hlb-1 lin-11 atgp-1 gpa-9
F26E4.3 W03F9.4 mec-6 mksr-2 cka-2 asd-2 dpy-14 phy-4 rhgf-2 plx-2 ets-5 dsc-1 hbl-1 tap-1 jbts-14 rrc-1 ift-81 ehn-3 egl-30 tmem-218 arl-3 zag-1 pst-2 mks-2 bus-17
